# AADN04008247.1

Organism: Gallus gallus
Source: miEAA, miRBase Chromosomes mature

microRNAs (2):
- gga-miR-12247-3p
- gga-miR-12247-5p
